Gene set: protein tyrosine kinase binding (GO:1990782)
Species: Caenorhabditis elegans
Database: WormEnrichr library GO Molecular Function AutoRIF
Set type: genes linked to the term through PubMed papers that mention both

Genes (87):
- aakb-1 (5'-AMP-activated protein kinase subunit beta-1)
- aakg-1 (CBS domain-containing protein)
- aakg-4 (CBS domain-containing protein)
- aakg-5 (CBS domain-containing protein)
- abf-1 (Antibacterial factor-related peptide 1)
- acr-16 (Acetylcholine receptor subunit alpha-type acr-16)
- ahr-1 (Aryl hydrocarbon receptor protein 1)
- atf-7 (Transcription factor atf-7)
- C29F3.7 (CUB-like domain-containing protein)
- cam-1 (Tyrosine-protein kinase receptor cam-1)
- cdc-42 (Cell division control protein 42 homolog)
- cdk-8 (Cyclin-dependent kinase 8)
- ced-10 (Ras-related protein ced-10)
- chw-1 (CHp/Wrch Rho-like protein homolog)
- cic-1 (Cyclin-C)
- clec-166 (C-type lectin domain-containing protein)
- clec-67 (C-type lectin domain-containing protein)
- cul-2 (Cullin-2)
- cul-3 (Cullin family profile domain-containing protein;Cullin neddylation domain-containing protein;Cullin-3)
- daf-12 (Nuclear hormone receptor HR3;Nuclear hormone receptor family member daf-12)
- daf-16 (Forkhead box protein O)
- daf-18 (Phosphatidylinositol 3,4,5-trisphosphate 3-phosphatase and dual-specificity protein phosphatase daf-18)
- daf-2 (Insulin-like receptor subunit beta;Protein kinase domain-containing protein;receptor protein-tyrosine kinase)
- dod-6 (ShKT domain-containing protein)
- dpy-22 (Mediator of RNA polymerase II transcription subunit 12)
- egl-5 (Homeobox protein egl-5)
- eor-1 (C2H2-type domain-containing protein;Zinc finger protein)
- erm-1 (Moesin/ezrin/radixin homolog 1)
- ets-4 (Transcription factor ets-4)
- hal-3 (uncharacterized protein)
- hecd-1 (E3 ubiquitin-protein ligase;E3 ubiquitin-protein ligase hecd-1)
- hgrs-1 (Hepatocyte growth factor-regulated tyrosine kinase substrate)
- hmp-2 (Armadillo/beta-catenin-like repeat protein;Beta-catenin-like protein hmp-2)
- hsf-1 (Heat shock transcription factor hsf-1)
- ina-1 (Integrin alpha ina-1)
- irg-1 (Protein irg-1)
- irg-2 (Protein irg-2)
- let-19 (Mediator of RNA polymerase II transcription subunit 13)
- let-23 (Receptor tyrosine-protein kinase let-23;receptor protein-tyrosine kinase)
- lig-4 (DNA ligase IV)
- lin-1 (ETS domain-containing protein)
- lin-10 (Protein lin-10)
- lin-17 (Frizzled-4)
- lin-18 (Inactive tyrosine-protein kinase RYK)
- lin-2 (Protein lin-2)
- lin-3 (EGF-like domain-containing protein;Protein lin-3)
- lin-44 (Abnormal cell lineage protein 44)
- lin-7 (Protein lin-7 homolog)
- lipl-5 (Lipase lipl-5)
- lys-1 (Lysozyme-like protein 1)
- max-2 (Serine/threonine-protein kinase max-2;non-specific serine/threonine protein kinase)
- mbk-2 (Dual specificity tyrosine-phosphorylation-regulated kinase mbk-2)
- meg-3 (uncharacterized protein)
- mei-1 (Meiotic spindle formation protein mei-1)
- mei-2 (Meiotic spindle formation protein 2)
- mel-26 (Protein maternal effect lethal 26;Protein roadkill)
- mlt-2 (ANK_REP_REGION domain-containing protein)
- mlt-3 (SAM domain-containing protein)
- mlt-4 (ANK_REP_REGION domain-containing protein)
- mnp-1 (Matrix non-peptidase homolog 1)
- mpk-1 (Mitogen-activated protein kinase mpk-1)
- mul-1 (ShKT domain-containing protein)
- nekl-2 (Serine/threonine-protein kinase nekl-2)
- nekl-3 (Serine/threonine-protein kinase nekl-3)
- nhr-49 (NR LBD domain-containing protein;Nuclear hormone receptor family member nhr-49)
- nsy-1 (Mitogen-activated protein kinase kinase kinase nsy-1;mitogen-activated protein kinase kinase kinase)
- pha-4 (Defective pharyngeal development protein 4)
- pmk-1 (Mitogen-activated protein kinase pmk-1)
- pqm-1 (Zinc finger transcription factor pqm-1)
- puf-8 (PUM-HD domain-containing protein)
- rfl-1 (NEDD8-activating enzyme E1 catalytic subunit)
- rig-3 (Neuronal immunoglobulin domain-containing protein rig-3)
- rme-2 (EGF-like domain-containing protein)
- rme-8 (J domain-containing protein)
- sek-1 (Dual specificity mitogen-activated protein kinase kinase sek-1)
- sem-5 (Sex muscle abnormal protein 5)
- sid-3 (Tyrosine-protein kinase sid-3)
- skn-1 (BZIP domain-containing protein;Protein skinhead-1)
- snx-1 (PX domain-containing protein)
- snx-3 (Sorting nexin-3)
- spp-1 (Saposin B-type domain-containing protein)
- sur-2 (Mediator of RNA polymerase II transcription subunit 23)
- svh-2 (Tyrosine-protein kinase receptor svh-2)
- thn-1 (Pathogenesis-related protein 5-like)
- vab-1 (Ephrin receptor 1)
- vang-1 (Vang-like protein)
- vps-35 (Vacuolar protein sorting-associated protein 35)
